Organism: Homo sapiens
Source: Enrichr library Rummagene kinases
Set type: gene sets mined from supplementary tables of open-access papers
Resource: https://rummagene.com/

Genes (14):
IL6, RFX5, SIN3A, SP3, NKX2-5, RICTOR, TWIST1, RELA, SP1, TCF4, PRNP, CRP, IL5, IL13

Gene list: PMC10236829-12885 2023 10961 MOESM3 ESM.pdf-6-MAPK9 MAPK9
Study: PMC10236829
